Set: phosphatase activator activity
Species: Homo sapiens
Database: Harmonizome dataset GO Molecular Function Annotations
Description: Increases the activity of a phosphatase, an enzyme which catalyzes of the removal of a phosphate group from a substrate molecule. (Gene Ontology, GO_0019211)
Link: http://amigo.geneontology.org/amigo/term/GO:0019211
Set type: molecular function
Association: gene-molecular function associations from curated gene annotations
Measurement: association by literature curation

Genes (8):
PPP1R15A, IGFBP3, PTPA, GTF2F1, PHACTR4, FRS2, B3GAT3, BMP2
